short hair
Mus musculus, Mouse Genome Informatics, Mammalian Phenotype annotations of single-gene genotypes

reduced average length of the hairs

Identifier: MP:0000417
Synonyms: decreased hair length
Parent terms: is a abnormal hair growth

Genes whose perturbation gives this phenotype (18):
- Inhba (inhibin beta-A): Inhba<tm2Zuk>/Inhba<tm2Zuk> PMID:10932194
- Barx2 (BarH-like homeobox 2): Barx2<tm1Rsd>/Barx2<tm1Rsd> PMID:15728386
- Dsg4 (desmoglein 4): Dsg4<lah-J>/Dsg4<lah-J> PMID:10839719; Dsg4<lah>/Dsg4<lah> PMID:8752833
- Prss8 (serine protease 8 (prostasin)): Prss8<fr>/Prss8<fr>
- Shby: Shby<2H>/Shby<+>
- ap (alopecia periodica): ap/ap
- Edaradd (EDAR associated via death domain): Edaradd<cr>/Edaradd<cr> PMID:24539712
- Zdhhc21 (zinc finger, DHHC domain containing 21): Zdhhc21<dep>/Zdhhc21<dep> PMID:791749
- Egfr (epidermal growth factor receptor): Egfr<wa2>/Egfr<wa2>; Egfr<tm2(EGFR)Wag>/Egfr<tm2(EGFR)Wag> PMID:12925580
- Ctsl (cathepsin L): Ctsl<tm1Alpk>/Ctsl<tm1Alpk> PMID:15154914
- Sgk3 (serum/glucocorticoid regulated kinase 3): Sgk3<ypc>/Sgk3<ypc> PMID:15871460; Sgk3<tm1Okad>/Sgk3<tm1Okad> PMID:16103225
- Nsdhl (NAD(P) dependent steroid dehydrogenase-like): Nsdhl<Str-1H>/Nsdhl<+> PMID:10369263
- dny: dny/dny PMID:7544943
- Eda (ectodysplasin-A): Eda<Ta-6J>/Y PMID:14506134
- exf (exfoliative): exf/exf PMID:131843
- Scd1 (stearoyl-Coenzyme A desaturase 1): Scd1<ab-Xyk>/Scd1<ab-Xyk> PMID:15278437
- ba (bare): ba/ba
- Hr (Hr, lysine demethylase and nuclear receptor corepressor): Hr<Hp>/Hr<+> PMID:19513791
